# abnormal reticulophagy during vegetative growth

Organism: Schizosaccharomyces pombe
Source: PomBase single-locus phenotype annotations

A cellular process phenotype observed in the vegetative growth phase of the life cycle in which autophagic degradation of the endoplasmic reticulum is abnormal.

Genes whose perturbation gives this phenotype (1):
- hva22 (ER membrane organization protein, HVA22/TB2/DP1 family protein): hva22-deltaN29 (partial_amino_acid_deletion, Not assayed or wild type, microscopy) PMID:37191320; hva22-deltaC21-60 (partial_amino_acid_deletion, Not assayed or wild type, microscopy) PMID:37191320

Further genes annotated to more specific terms (5):
atg11, atg8, epr1, ire1, scs2

Identifier: FYPO:0007445
Synonyms: abnormal endoplasmic reticulum autophagy during vegetative growth; abnormal ER autophagy during vegetative growth; abnormal ER-phagy during vegetative growth
Parent terms: is a abnormal cellular process during vegetative growth; is a abnormal reticulophagy
Child terms with annotated genes: abolished reticulophagy during cellular response to endoplasmic reticulum stress (5); decreased reticulophagy during vegetative growth (3)
